# rRNA (adenine-N6,N6-)-dimethyltransferase activity

Organism: Caenorhabditis elegans
Source: Gene Ontology annotations
Aspect: molecular function
Evidence codes: IBA biological aspect of ancestor; IEA electronic annotation

Catalysis of the dimethylation of two adjacent adenine residues in a rRNA, using S-adenosyl-L-methionine as a methyl donor.

Genes annotated directly (2):
- tfbm-1 (Dimethyladenosine transferase 1, mitochondrial): enables, IEA; IBA
- E02H1.1 (putative dimethyladenosine transferase): enables, IEA; IBA

Identifier: GO:0000179
Synonyms: 18S rRNA dimethylase activity; dimethyladenosine transferase activity; S-adenosylmethionine-6-N', N'-adenosyl(rRNA) dimethyltransferase activity
Parent terms: is a N-methyltransferase activity; is a rRNA (adenine) methyltransferase activity
Child terms with annotated genes: 18S rRNA (adenine(1779)-N(6)/adenine(1780)-N(6))-dimethyltransferase activity (1)
